Organism: Mus musculus
Source: Alliance of Genome Resources disease annotations
Evidence codes: IEA electronic annotation; TAS traceable author statement

Associated genes (18):
- Pigg (phosphatidylinositol glycan anchor biosynthesis, class G): implicated via orthology, IEA based on PIGG (Hsa)
- Pgap1 (post-GPI attachment to proteins 1): implicated via orthology, IEA based on PGAP1 (Hsa)
- Cntnap5c (contactin associated protein-like 5C): implicated via orthology, IEA based on Nrx-IV (Dme)
- Dhx9 (DExH-box helicase 9): implicated via orthology, IEA based on DHX9 (Hsa)
- Zc3h14 (zinc finger CCCH type containing 14): implicated via orthology, IEA based on Nab2 (Dme)
- Casp2 (caspase 2): implicated via orthology, IEA based on CASP2 (Hsa)
- Cntnap3 (contactin associated protein-like 3): implicated via orthology, IEA based on Nrx-IV (Dme)
- Wdr11 (WD repeat domain 11): implicated via orthology, IEA based on WDR11 (Hsa)
- Pus3 (pseudouridine synthase 3): implicated via orthology, IEA based on PUS3 (Hsa)
- Cntnap1 (contactin associated protein-like 1): implicated via orthology, IEA based on Nrx-IV (Dme)
- Crbn (cereblon): implicated, TAS (Crbn<tm1.1Jjh>) PMID:21995942; TAS (Crbn<tm1.2Jjh>) PMID:29459374 | implicated via orthology, IEA based on ohgt (Dme)
- Cntnap2 (contactin associated protein-like 2): implicated via orthology, IEA based on Nrx-IV (Dme)
- Cntnap4 (contactin associated protein-like 4): implicated via orthology, IEA based on Nrx-IV (Dme)
- Cntnap5b (contactin associated protein-like 5B): implicated via orthology, IEA based on Nrx-IV (Dme)
- Cntnap5a (contactin associated protein-like 5A): implicated via orthology, IEA based on Nrx-IV (Dme)
- Sgsm3 (small G protein signaling modulator 3): implicated via orthology, IEA based on SGSM3 (Hsa)
- Tpr (translocated promoter region, nuclear basket protein): implicated via orthology, IEA based on TPR (Hsa)
- Ascc3 (activating signal cointegrator 1 complex subunit 3): implicated via orthology, IEA based on ASCC3 (Hsa)

Further genes annotated to more specific terms (104):
- Pigv (phosphatidylinositol glycan anchor biosynthesis, class V)
- Kcnma1 (potassium large conductance calcium-activated channel, subfamily M, alpha member 1)
- Lingo1 (leucine rich repeat and Ig domain containing 1)
- Fmn2 (formin 2)
- Tiam1 (T cell lymphoma invasion and metastasis 1)
- Pigc (phosphatidylinositol glycan anchor biosynthesis, class C)
- Flvcr1 (feline leukemia virus subgroup C cellular receptor 1)
- Mettl5 (methyltransferase 5, N6-adenosine)
- Ndst1 (N-deacetylase/N-sulfotransferase (heparan glucosaminyl) 1)
- Man1b1 (mannosidase, alpha, class 1B, member 1)
- Nav3 (neuron navigator 3)
- Gria1 (glutamate receptor, ionotropic, AMPA1 (alpha 1))
- Wars2 (tryptophanyl tRNA synthetase 2 (mitochondrial))
- Atp9a (ATPase, class II, type 9A)
- Mettl23 (methyltransferase like 23)
- Jkamp (JNK1/MAPK8-associated membrane protein)
- Tti2 (TELO2 interacting protein 2)
- Edc3 (enhancer of mRNA decapping 3)
- Prss12 (serine protease 12 neurotrypsin (motopsin))
- Naa20 (N(alpha)-acetyltransferase 20, NatB catalytic subunit)
- Ints11 (integrator complex subunit 11)
- Lsm1 (LSM1 homolog, mRNA degradation associated)
- Gon4l (gon-4 like)
- Gemin5 (gem nuclear organelle associated protein 5)
- Tecr (trans-2,3-enoyl-CoA reductase)
- Rbl2 (RB transcriptional corepressor like 2)
- Elfn1 (leucine rich repeat and fibronectin type III, extracellular 1)
- Rusc2 (RUN and SH3 domain containing 2)
- Unc13a (unc-13 homolog A)
- Pigyl (phosphatidylinositol glycan anchor biosynthesis, class Y-like)
- Taf13 (TATA-box binding protein associated factor 13)
- Rps6kc1 (ribosomal protein S6 kinase C1)
- Pan2 (PAN2 poly(A) specific ribonuclease subunit)
- Epg5 (ectopic P-granules 5 autophagy tethering factor)
- Vars1 (valyl-tRNA synthetase 1)
- Pgap2 (post-GPI attachment to proteins 2)
- Alkbh8 (alkB homolog 8, tRNA methyltransferase)
- Inpp4a (inositol polyphosphate-4-phosphatase, type I)
- Fsd1l (fibronectin type III and SPRY domain containing 1-like)
- Tmx2 (thioredoxin-related transmembrane protein 2)
- Kdm5b (lysine demethylase 5B)
- Slc1a4 (solute carrier family 1 (glutamate/neutral amino acid transporter), member 4)
- Lman2l (lectin, mannose-binding 2-like)
- Camk2a (calcium/calmodulin-dependent protein kinase II alpha)
- Psmc1 (protease (prosome, macropain) 26S subunit, ATPase 1)
- Cacna2d2 (calcium channel, voltage-dependent, alpha 2/delta subunit 2)
- Trappc6b (trafficking protein particle complex 6B)
- Lins1 (lines homolog 1)
- Trappc9 (trafficking protein particle complex 9)
- Impa1 (inositol (myo)-1(or 4)-monophosphatase 1)
- Fbxo31 (F-box protein 31)
- Trappc12 (trafficking protein particle complex 12)
- Eefsec (eukaryotic elongation factor, selenocysteine-tRNA-specific)
- Tbck (TBC1 domain containing kinase)
- Zbtb11 (zinc finger and BTB domain containing 11)
- Cdk10 (cyclin dependent kinase 10)
- Rbsn (rabenosyn, RAB effector)
- Med23 (mediator complex subunit 23)
- Ank3 (ankyrin 3, epithelial)
- Pidd1 (p53 induced death domain protein 1)
- Washc4 (WASH complex subunit 4)
- Pus7 (pseudouridylate synthase 7)
- Fam177a2 (family with sequence similarity 177 member A2)
- Ferry3 (FERRY endosomal RAB5 effector complex subunit 3)
- Grin1 (glutamate receptor, ionotropic, NMDA1 (zeta 1))
- Fam177a (family with sequence similarity 177, member A)
- Elp2 (elongator acetyltransferase complex subunit 2)
- Pgbd5 (piggyBac transposable element derived 5)
- Tnik (TRAF2 and NCK interacting kinase)
- Nsun2 (NOL1/NOP2/Sun domain family member 2)
- Trmt1 (tRNA methyltransferase 1)
- Trappc6a (trafficking protein particle complex 6A)
- Tiam2 (T cell lymphoma invasion and metastasis 2)
- Eef1d (eukaryotic translation elongation factor 1 delta)
- Cep104 (centrosomal protein 104)
- Herc2 (HECT and RLD domain containing E3 ubiquitin protein ligase 2)
- Mboat7 (membrane bound O-acyltransferase domain containing 7)
- Sars1 (seryl-tRNA synthetase 1)
- Nsun6 (NOL1/NOP2/Sun domain family member 6)
- Tbcd (tubulin-specific chaperone d)
- Kptn (kaptin)
- Rsrc1 (arginine/serine-rich coiled-coil 1)
- Slc6a17 (solute carrier family 6 (neurotransmitter transporter), member 17)
- Cc2d1a (coiled-coil and C2 domain containing 1A)
- Taf2 (TATA-box binding protein associated factor 2)
- Grik2 (glutamate receptor, ionotropic, kainate 2 (beta 2))
- Pigo (phosphatidylinositol glycan anchor biosynthesis, class O)
- Kics2 (KICSTOR subunit 2)
- Gemin4 (gem nuclear organelle associated protein 4)
- Gpt2 (glutamic pyruvate transaminase (alanine aminotransferase) 2)
- Snx27 (sorting nexin family member 27)
- Pigw (phosphatidylinositol glycan anchor biosynthesis, class W)
- Apc2 (APC regulator of WNT signaling pathway 2)
- Hnmt (histamine N-methyltransferase)
- St3gal3 (ST3 beta-galactoside alpha-2,3-sialyltransferase 3)
- Spout1 (SPOUT domain containing methyltransferase 1)
- Eif3f (eukaryotic translation initiation factor 3, subunit F)
- Tusc3 (tumor suppressor candidate 3)
- Gtf3c3 (general transcription factor IIIC, polypeptide 3)
- Cradd (CASP2 and RIPK1 domain containing adaptor with death domain)
- Adat3 (adenosine deaminase, tRNA-specific 3)
- Eipr1 (EARP complex and GARP complex interacting protein 1)
- Ufc1 (ubiquitin-fold modifier conjugating enzyme 1)
- Pgap3 (post-GPI attachment to proteins 3)

Disease: autosomal recessive intellectual developmental disorder
A intellectual disability characterized by an autosomal recessive inheritance pattern.
Identifier: DOID:0060308
Synonyms: autosomal recessive mental retardation; autosomal recessive non-syndromic intellectual disability; autosomal recessive non-syndromic mental retardation
Parent terms: is a autosomal recessive disease; is a intellectual disability
Child terms with annotated genes: neurodevelopmental disorder with microcephaly, absent speech, and hypotonia (1); neurodevelopmental disorder with seizures and impaired intellectual and language development (1); neurodevelopmental disorder with parkinsonism or other movement abnormalities (1); Damseh-Danson neurodevelopmental disorder (1); neurodevelopmental disorder with microcephaly, epilepsy, and brain atrophy (2); infantile hypotonia with psychomotor retardation and characteristic facies-3 (1); autosomal recessive intellectual developmental disorder 82 (1); autosomal recessive intellectual developmental disorder 83 (1); Brunet-Wagner neurodevelopmental syndrome (1); Kariminejad neurodevelopmental syndrome (1); neurodevelopmental disorder with hypotonia, epilepsy, and absent speech (1); neurodevelopmental disorder with spasticity and poor growth (1); early onset progressive encephalopathy with brain atrophy and thin corpus callosum (1); hyperphosphatasia with impaired intellectual development syndrome (6); neurodevelopmental disorder with cerebellar atrophy and motor dysfunction (1); neurodevelopmental disorder with language delay and seizures (2); spastic tetraplegia, thin corpus callosum, and progressive microcephaly (1); neurodevelopmental disorder with spastic paraplegia and microcephaly (1); neurodevelopmental disorder with seizures, hypotonia, and variable spasticity (1); neurodevelopmental disorder with spasticity, thin corpus callosum, and decreased brain white matter (1); developmental delay with variable cardiac and renal congenital anomalies and dysmorphic facies (1); Al Kaissi syndrome (1); autosomal recessive neurodevelopmental disorder with or without hyperkinetic movements and seizures (1); cerebellar atrophy, developmental delay, and seizures (1); cerebellar atrophy with seizures and variable developmental delay (1); early-onset progressive encephalopathy with brain atrophy and spasticity (1); mitochondrial neurodevelopmental disorder with abnormal movements and lactic acidosis, with or without seizures (1); neurodevelopmental disorder with microcephaly, ataxia, and seizures (1); neurodevelopmental disorder with microcephaly, seizures, and cortical atrophy (1); Dursun-Ozgul neurodevelopmental syndrome (1); FICUS syndrome (1); Li-Takada-Miyake syndrome (1); neurodevelopmental disorder with dysmorphic facies, brain anomalies, and seizures (1); neurodevelopmental disorder with growth impairment, quadriparesis, and poor or absent speech (1); neurodevelopmental disorder with poor growth, seizures, and brain abnormalities (1); neurodevelopmental disorder with poor or absent speech, dysmorphic facies, and behavioral abnormalities (1); neurodevelopmental disorder with progressive spasticity and brain abnormalities (1); neurodevelopmental disorder with seizures, spastic tetraparesis, and vision impairment (1); neurodevelopmental disorder with thin corpus callosum, hypotonia, and absent language (1); neurodevelopmental disorder with white matter abnormalities and gait disturbance (2); neurodevelopmental disorder with microcephaly, cortical malformations, and spasticity (1); autosomal recessive intellectual developmental disorder 61 (1); autosomal recessive intellectual developmental disorder 72 (1); Rafiq syndrome (1); autosomal recessive intellectual developmental disorder 13 (1); neurodevelopmental disorder with brain abnormalities, poor growth, and dysmorphic facies (1); autosomal recessive intellectual developmental disorder 1 (1); autosomal recessive intellectual developmental disorder 2 (1); autosomal recessive intellectual developmental disorder 3 (1); autosomal recessive intellectual developmental disorder 12 (1); autosomal recessive intellectual developmental disorder 5 (1); autosomal recessive intellectual developmental disorder 6 (1); autosomal recessive intellectual developmental disorder 7 (1); autosomal recessive intellectual developmental disorder 14 (1); autosomal recessive intellectual developmental disorder 18 (1); autosomal recessive intellectual developmental disorder 27 (1); autosomal recessive intellectual developmental disorder 34 (1); autosomal recessive intellectual developmental disorder 37 (1); autosomal recessive intellectual developmental disorder 38 (1); autosomal recessive intellectual developmental disorder 39 (1)
